Organism: Homo sapiens
Source: Human Phenotype Ontology gene annotations

Genes with this phenotype in their diseases (1):
- NSD1 (nuclear receptor binding SET domain protein 1): Sotos syndrome (OMIM:117550, 1/1)

Phenotype: Fractured carpal bone
A partial or complete breakage of the carpal bone.
Identifier: HP:0041248
Synonyms: bone carpal bone; Broken wrist; Carpal bone fracture; Fractured wrist; Wrist fracture
Parent terms: is a Abnormal carpal morphology; is a Fractured hand bones
